# Absence of fingerprints-congenital milia syndrome

Organism: Homo sapiens
Source: Orphanet rare diseases and associated genes

A rare syndrome characterized by neonatal blisters and milia (small white papules, especially on the face) and congenital absence of dermatoglyphics on the hands and feet. It has been reported in two kindreds (one of which contained 13 affected individuals spanning three generations) and in an unrelated individual. Some affected patients also showed bilateral partial flexion contractures of the fingers and toes, and webbing of the toes. The syndrome is inherited as an autosomal dominant trait.

Associated genes (1):
- SMARCAD1 (SNF2 related chromatin remodeling ATPase with DExD box 1): disease-causing germline mutation(s), PMID:26932190

Identifier: ORPHA:1658
Parent terms: is a Other genetic epidermal disease; is a Other epidermal disorder
